Set: neuronal sheath cell(WBbt:0005811)
Species: Caenorhabditis elegans
Database: WormEnrichr library Anatomic Associations WormBase 2018
Set type: genes associated with an anatomical structure

Genes (77):
aakg-5, srw-29, vap-1, nhr-67, acd-1, spig-9, wrt-5, inx-11, lin-48, aakg-4, inx-12, aak-2, R11D1.3, fig-1, inx-3, unc-71, hmit-1.3, clh-1, ptr-10, ver-1, lin-29, sng-1, ztf-6, trxr-1, rig-3,
hlh-17, dpy-14, nhr-57, exc-4, igcm-1, flp-15, nsy-7, spig-11, dab-1, grl-28, toh-1, lin-26, daf-14, bus-18, nas-31, cog-1, inx-13, otub-1, bgnt-1.1, K02E11.4, daf-6, hlh-29, mocs-1, lit-1, dpy-31,
inx-9, ant-1.4, pdfr-1, mir-228, ced-7, hmit-1.2, pst-1, unc-6, itx-1, unc-73, tba-9, pps-1, exc-1, F11C7.2, ztf-16, rdy-2, pros-1, inx-5, F52E1.2, kcc-3, nas-11, unc-9, F16F9.3, wrk-1, tbb-4,
vha-5, trak-1
